Kinase: RIPK3 (receptor interacting serine/threonine kinase 3)
Species: Homo sapiens
Database: KEA3, STRING.bind library
Content: physical partners from STRING

Interacting proteins (49):
A1BG-AS1, AIF1L, BIRC6, CALM3, CASK, CD14, CYLD, DDX3X, DLG5, FADD, FLNA, GRID2IP, HNF4A, HSP90AA1, HSP90AB1, HSPA1A, HSPA1L, HSPA5, HSPA8, HSPA9, IGDCC3, LIMA1, LNX1, LY96, MAGI3,
MAVS, MLKL, MYL12A, MYL6, MYL6B, MYO1C, PATJ, PDPK1, PDZD2, PPP1CB, PPP1CC, PPP1R12A, PRKDC, RAI14, RIPK1, SGK3, SIRT2, TICAM1, TICAM2, TLR3, TLR4, WDTC1, YWHAE, ZBP1
